cysteine-type endopeptidase activity
Saccharomyces cerevisiae S288C, Gene Ontology annotations

Catalysis of the hydrolysis of internal, alpha-peptide bonds in a polypeptide chain by a mechanism in which the sulfhydryl group of a cysteine residue at the active center acts as a nucleophile.

Identifier: GO:0004197
Synonyms: thiol endopeptidase activity
Parent terms: is a endopeptidase activity; is a cysteine-type peptidase activity
Child terms with annotated genes: GPI-anchor transamidase activity (1); calcium-dependent cysteine-type endopeptidase activity (2); ubiquitin-like protein-specific endopeptidase activity (1)
Aspect: molecular function
Evidence codes: IBA biological aspect of ancestor; IDA direct assay; IEA electronic annotation; IMP mutant phenotype

Genes annotated directly (5):
- ATG4 (cysteine protease ATG4): enables, IDA (has input ATG8) PMID:11038174; IMP (has input ATG8) PMID:11038174; IBA
- RIM13 (Rim13p): enables, IDA PMID:9928935; IBA
- MCA1 (Ca(2+)-dependent cysteine protease MCA1): enables, IBA; IEA
- ESP1 (separase): enables, IDA (has input MCD1) PMID:11081625; IDA (part of meiosis II; has input REC8) PMID:11081626; IMP (part of meiosis II; has input REC8) PMID:11081626; IEA; 1 more
- LAP3 (bleomycin hydrolase): enables, IEA

Further genes annotated to more specific terms (2):
- GPI8 (GPI-anchor transamidase)
- YUH1 (ubiquitin-specific protease YUH1)
